GO term: deoxyribonuclease inhibitor activity
Species: Canis lupus familiaris
Database: Gene Ontology annotations
Description: Binds to and stops, prevents or reduces the activity of deoxyribonuclease.
Identifier: GO:0060703
Parent terms: is a nuclease inhibitor activity
Aspect: molecular function
Evidence codes: IEA electronic annotation

Genes annotated directly (1):
- DFFA (DNA fragmentation factor subunit alpha): enables, IEA
